# cyclase activity

Organism: Homo sapiens
Source: Harmonizome dataset GO Molecular Function Annotations
Set type: molecular function
Association: gene-molecular function associations from curated gene annotations
Measurement: association by literature curation

Catalysis of a ring closure reaction. (Gene Ontology, GO_0009975)

Genes (21):
- ADCY1 (adenylate cyclase 1)
- ADCY10 (adenylate cyclase 10)
- ADCY2 (adenylate cyclase 2)
- ADCY3 (adenylate cyclase 3)
- ADCY4 (adenylate cyclase 4)
- ADCY5 (adenylate cyclase 5)
- ADCY6 (adenylate cyclase 6)
- ADCY7 (adenylate cyclase 7)
- ADCY8 (adenylate cyclase 8)
- ADCY9 (adenylate cyclase 9)
- GUCY1A1 (guanylate cyclase 1 soluble subunit alpha 1)
- GUCY1A2 (guanylate cyclase 1 soluble subunit alpha 2)
- GUCY1B1 (guanylate cyclase 1 soluble subunit beta 1)
- GUCY2C (guanylate cyclase 2C)
- GUCY2D (guanylate cyclase 2D, retinal)
- GUCY2F (guanylate cyclase 2F, retinal)
- NPR1 (natriuretic peptide receptor 1)
- NPR2 (natriuretic peptide receptor 2)
- RCL1 (RNA terminal phosphate cyclase like 1)
- RTCA (RNA 3'-terminal phosphate cyclase)
- TKFC (triokinase and FMN cyclase)

Link: http://amigo.geneontology.org/amigo/term/GO:0009975
